Organism: Mus musculus
Source: MSigDB 2026.2.Mm, GO biological process

Members (107):
- Ppp1ca (protein phosphatase 1 catalytic subunit alpha)
- Ext2 (exostosin glycosyltransferase 2)
- Ppp1r3a (protein phosphatase 1, regulatory subunit 3A)
- Ptger4 (prostaglandin E receptor 4 (subtype EP4))
- Has1 (hyaluronan synthase 1)
- Pgm2 (phosphoglucomutase 2)
- Pygb (brain glycogen phosphorylase)
- Ppp1r3e (protein phosphatase 1, regulatory subunit 3E)
- Gbe1 (1,4-alpha-glucan branching enzyme 1)
- Agl (amylo-1,6-glucosidase, 4-alpha-glucanotransferase)
- Ap2a1 (adaptor-related protein complex 2, alpha 1 subunit)
- Akt1 (Akt serine/threonine kinase 1)
- Mtor (mechanistic target of rapamycin kinase)
- Pth (parathyroid hormone)
- Gsk3b (glycogen synthase kinase 3 beta)
- Dyrk2 (dual-specificity tyrosine phosphorylation regulated kinase 2)
- Pgm1 (phosphoglucomutase 1)
- Pfkm (phosphofructokinase, muscle)
- Stbd1 (starch binding domain 1)
- Wdr45 (WD repeat domain 45)
- Egf (epidermal growth factor)
- Khk (ketohexokinase)
- Mgam (maltase-glucoamylase)
- Phkg2 (phosphorylase kinase, gamma 2 (testis))
- Fut9 (fucosyltransferase 9)
- Tgfb1 (transforming growth factor, beta 1)
- Atg12 (autophagy related 12)
- Slc37a4 (solute carrier family 37 (glucose-6-phosphate transporter), member 4)
- Atg2b (autophagy related 2B)
- Ugp2 (UDP-glucose pyrophosphorylase 2)
- Wipi1 (WD repeat domain, phosphoinositide interacting 1)
- Ext1 (exostosin glycosyltransferase 1)
- Sorbs1 (sorbin and SH3 domain containing 1)
- Prkag2 (protein kinase, AMP-activated, gamma 2 non-catalytic subunit)
- Cd36 (CD36 molecule)
- Ppp1r3b (protein phosphatase 1, regulatory subunit 3B)
- Adcy10 (adenylate cyclase 10)
- Enpp1 (ectonucleotide pyrophosphatase/phosphodiesterase 1)
- Grb10 (growth factor receptor bound protein 10)
- Gnmt (glycine N-methyltransferase)
- Per2 (period circadian clock 2)
- Phkg1 (phosphorylase kinase gamma 1)
- Ins1 (insulin I)
- Wdr45b (WD repeat domain 45B)
- Pask (PAS domain containing serine/threonine kinase)
- Pdgfb (platelet derived growth factor subunit B)
- Atg3 (autophagy related 3)
- Ppp1r3f (protein phosphatase 1, regulatory subunit 3F)
- Blvra (biliverdin reductase A)
- Insr (insulin receptor)
- Hmgb1 (high mobility group box 1)
- Pomc (pro-opiomelanocortin-alpha)
- Mir1a-1 (microRNA 1a-1)
- Phka2 (phosphorylase kinase alpha 2)
- Comt (catechol-O-methyltransferase)
- Rb1cc1 (RB1-inducible coiled-coil 1)
- Epm2aip1 (EPM2A interacting protein 1)
- Nr1d1 (nuclear receptor subfamily 1, group D, member 1)
- Ppp1cb (protein phosphatase 1 catalytic subunit beta)
- Pgf (placental growth factor)
- Ppp1r3c (protein phosphatase 1, regulatory subunit 3C)
- Cltc (clathrin heavy chain)
- Igf1 (insulin-like growth factor 1)
- Irs1 (insulin receptor substrate 1)
- Lepr (leptin receptor)
- Gck (glucokinase)
- Wipi2 (WD repeat domain, phosphoinositide interacting 2)
- Pcdh12 (protocadherin 12)
- Galnt3 (polypeptide N-acetylgalactosaminyltransferase 3)
- C1qtnf2 (C1q and tumor necrosis factor related protein 2)
- Inpp5k (inositol polyphosphate 5-phosphatase K)
- Has2 (hyaluronan synthase 2)
- Gyg1 (glycogenin 1)
- Acadm (acyl-Coenzyme A dehydrogenase, medium chain)
- Nfkb1 (nuclear factor of kappa light polypeptide gene enhancer in B cells 1, p105)
- G6pc1 (glucose-6-phosphatase catalytic subunit 1)
- Igf2 (insulin-like growth factor 2)
- Gys2 (glycogen synthase 2)
- Akt2 (Akt serine/threonine kinase 2)
- Npc1 (NPC intracellular cholesterol transporter 1)
- Pygm (muscle glycogen phosphorylase)
- Phkb (phosphorylase kinase beta)
- Gaa (glucosidase, alpha, acid)
- Adrb1 (adrenergic receptor, beta 1)
- Stk40 (serine/threonine kinase 40)
- Epm2a (epilepsy, progressive myoclonic epilepsy, type 2 gene alpha)
- Has3 (hyaluronan synthase 3)
- Mir1a-2 (microRNA 1a-2)
- Prkag3 (protein kinase, AMP-activated, gamma 3 non-catalytic subunit)
- Smpd3 (sphingomyelin phosphodiesterase 3, neutral)
- Il6st (interleukin 6 signal transducer)
- Adra1b (adrenergic receptor, alpha 1b)
- Tcf7l2 (transcription factor 7 like 2, T cell specific, HMG box)
- Ppp1r3d (protein phosphatase 1, regulatory subunit 3D)
- Esrrb (estrogen related receptor, beta)
- Gfpt1 (glutamine fructose-6-phosphate transaminase 1)
- Ppp1r3g (protein phosphatase 1, regulatory subunit 3G)
- Pygl (liver glycogen phosphorylase)
- Irs2 (insulin receptor substrate 2)
- Gabarapl1 (GABA type A receptor associated protein like 1)
- Gys1 (glycogen synthase 1, muscle)
- Ins2 (insulin II)
- Ptges3 (prostaglandin E synthase 3)
- Atg2a (autophagy related 2A)
- Ndst1 (N-deacetylase/N-sulfotransferase (heparan glucosaminyl) 1)
- Phka1 (phosphorylase kinase alpha 1)
- Nhlrc1 (NHL repeat containing 1)

Gene set: GOBP_POLYSACCHARIDE_METABOLIC_PROCESS
polysaccharide metabolic process
Exact source: GO:0005976
